Human betacoronavirus 2c Jordan-N3/2012 ORF1ab protein (gene: ORF1ab)
Homo sapiens, Enrichr library Virus-Host PPI P-HIPSTer 2020

Set type: human proteins that interact, or are predicted to interact, with a virus or viral protein
Resource: http://phipster.org/

Genes (80):
- MLH1 (mutL homolog 1)
- APP (amyloid beta precursor protein)
- ING5 (inhibitor of growth family member 5)
- YWHAB (tyrosine 3-monooxygenase/tryptophan 5-monooxygenase activation protein beta)
- TERF1 (telomeric repeat binding factor 1)
- VARS1 (valyl-tRNA synthetase 1)
- ARRB2 (arrestin beta 2)
- STAT3 (signal transducer and activator of transcription 3)
- CALM1 (calmodulin 1)
- SPTBN5 (spectrin beta, non-erythrocytic 5)
- HSPA5 (heat shock protein family A (Hsp70) member 5)
- SPTA1 (spectrin alpha, erythrocytic 1)
- ESR1 (estrogen receptor 1)
- NPM1 (nucleophosmin 1)
- ARHGEF4 (Rho guanine nucleotide exchange factor 4)
- SUMO2 (small ubiquitin like modifier 2)
- EP300 (EP300 lysine acetyltransferase)
- PCNA (proliferating cell nuclear antigen)
- FASLG (Fas ligand)
- TRIM28 (tripartite motif containing 28)
- CTNNB1 (catenin beta 1)
- HSPA8 (heat shock protein family A (Hsp70) member 8)
- MSN (moesin)
- ELAVL1 (ELAV like RNA binding protein 1)
- UBC (ubiquitin C)
- SPTBN1 (spectrin beta, non-erythrocytic 1)
- HSPA4 (heat shock protein family A (Hsp70) member 4)
- RBL2 (RB transcriptional corepressor like 2)
- TP53 (tumor protein p53)
- UBB (ubiquitin B)
- SFN (stratifin)
- YWHAZ (tyrosine 3-monooxygenase/tryptophan 5-monooxygenase activation protein zeta)
- MYH9 (myosin heavy chain 9)
- BRCA1 (BRCA1 DNA repair associated)
- PLEC (plectin)
- SPTAN1 (spectrin alpha, non-erythrocytic 1)
- EPS15 (epidermal growth factor receptor pathway substrate 15)
- B2M (beta-2-microglobulin)
- UBD (ubiquitin like modifier D)
- MACF1 (microtubule actin crosslinking factor 1)
- GRB2 (growth factor receptor bound protein 2)
- UBA52 (ubiquitin A-52 residue ribosomal protein fusion product 1)
- RHOA (ras homolog family member A)
- RBL1 (RB transcriptional corepressor like 1)
- STAT1 (signal transducer and activator of transcription 1)
- SRPK2 (SRSF protein kinase 2)
- RB1 (RB transcriptional corepressor 1)
- CBX5 (chromobox 5)
- CDK2 (cyclin dependent kinase 2)
- PAICS (phosphoribosylaminoimidazole carboxylase and phosphoribosylaminoimidazolesuccinocarboxamide synthase)
- SRC (SRC proto-oncogene, non-receptor tyrosine kinase)
- RAD23B (RAD23 nucleotide excision repair protein B)
- BAG3 (BAG cochaperone 3)
- HGS (hepatocyte growth factor-regulated tyrosine kinase substrate)
- CUL1 (cullin 1)
- ISG15 (ISG15 ubiquitin like modifier)
- TRIB3 (tribbles pseudokinase 3)
- VCP (valosin containing protein)
- PSMD4 (proteasome 26S subunit ubiquitin receptor, non-ATPase 4)
- PFAS (phosphoribosylformylglycinamidine synthase)
- ATM (ATM serine/threonine kinase)
- ITGA4 (integrin subunit alpha 4)
- CD8A (CD8 subunit alpha)
- PXN (paxillin)
- SQSTM1 (sequestosome 1)
- EZR (ezrin)
- NDUFA9 (NADH:ubiquinone oxidoreductase subunit A9)
- YWHAE (tyrosine 3-monooxygenase/tryptophan 5-monooxygenase activation protein epsilon)
- FGB (fibrinogen beta chain)
- PLS3 (plastin 3)
- UIMC1 (ubiquitin interaction motif containing 1)
- TERF2 (telomeric repeat binding factor 2)
- FN1 (fibronectin 1)
- YWHAQ (tyrosine 3-monooxygenase/tryptophan 5-monooxygenase activation protein theta)
- YWHAG (tyrosine 3-monooxygenase/tryptophan 5-monooxygenase activation protein gamma)
- YWHAH (tyrosine 3-monooxygenase/tryptophan 5-monooxygenase activation protein eta)
- PSMD1 (proteasome 26S subunit, non-ATPase 1)
- ATXN3 (ataxin 3)
- SUMO1 (small ubiquitin like modifier 1)
- BCAR1 (BCAR1 scaffold protein, Cas family member)
